Gene list: PMC7084447 F3
Species: Homo sapiens
Database: Enrichr library PFOCR Pathways 2023
Study: PMC7084447
Set type: genes read from a pathway figure of a published paper
Resource: https://pfocr.wikipathways.org/

Genes (13):
- APTX (aprataxin)
- FEN1 (flap structure-specific endonuclease 1)
- LIG1 (DNA ligase 1)
- NEIL1 (nei like DNA glycosylase 1)
- NEIL2 (nei like DNA glycosylase 2)
- OGG1 (8-oxoguanine DNA glycosylase)
- PARP1 (poly(ADP-ribose) polymerase 1)
- PCNA (proliferating cell nuclear antigen)
- PNKP (polynucleotide kinase 3'-phosphatase)
- POLB (DNA polymerase beta)
- SSB (small RNA binding exonuclease protection factor La)
- TDP1 (tyrosyl-DNA phosphodiesterase 1)
- XRCC1 (X-ray repair cross complementing 1)
